Disease: Metabolic Bone Diseases
Species: Rattus norvegicus
Database: Rat Genome Database disease ontology annotations
Description: Diseases that affect the METABOLIC PROCESSES of BONE TISSUE.
Identifier: DOID:9002278
Synonyms: Metabolic Bone Disease; osteopenia; osteopenias
Parent terms: is a disease of metabolism; is a bone disease
Child terms with annotated genes: Revesz syndrome (1); congenital disorder of glycosylation type IIa (1); progressive osseous heteroplasia (6); rickets (33); osteoporosis (165); glycoproteinosis (9); pseudohypoparathyroidism (5); ONYCHODYSTROPHY, OSTEODYSTROPHY, IMPAIRED INTELLECTUAL DEVELOPMENT, AND SEIZURES SYNDROME (1)
Evidence codes: IDA direct assay; IEP expression pattern; ISO sequence orthology

Genes annotated directly (64):
- Ankrd11 (ankyrin repeat domain 11): ISO from CTD PMID:17986521
- Alpl (alkaline phosphatase, biomineralization associated): ISO from ClinVar PMID:25741868; ISO from CTD PMID:26773408
- Serpinf1 (serpin family F member 1): ISO from ClinVar PMID:21353196
- Col1a2 (collagen type I alpha 2 chain): ISO from ClinVar PMID:17078022
- Pls3 (plastin 3): ISO from ClinVar PMID:25741868
- Atp7a (ATPase copper transporting alpha): ISO from ClinVar PMID:18414213
- Il7 (interleukin 7): ISO PMID:18992278
- Cyp2r1 (cytochrome P450, family 2, subfamily r, polypeptide 1): ISO from CTD PMID:24381012
- Vdr (vitamin D receptor): ISO from ClinVar PMID:11564167
- Spop (speckle type BTB/POZ protein): ISO from ClinVar PMID:25741868
- Slc25a46 (solute carrier family 25, member 46): ISO from ClinVar PMID:25741868
- Cyp27b1 (cytochrome P450, family 27, subfamily b, polypeptide 1): ISO from ClinVar PMID:25741868
- Map2k1 (mitogen activated protein kinase kinase 1): ISO from ClinVar PMID:25741868
- Antxr2 (ANTXR cell adhesion molecule 2): ISO from ClinVar PMID:12973667
- Cyp27a1 (cytochrome P450, family 27, subfamily a, polypeptide 1): ISO from CTD PMID:24381012
- Nbas (NBAS subunit of NRZ tethering complex): ISO from ClinVar PMID:25741868
- Cacna1a (calcium voltage-gated channel subunit alpha1 A): ISO from ClinVar PMID:11439943
- Afg3l2 (AFG3 like matrix AAA peptidase subunit 2): ISO from ClinVar PMID:20725928
- Nsd1 (nuclear receptor binding SET domain protein 1): ISO from ClinVar PMID:12464997
- Dkk1 (dickkopf WNT signaling pathway inhibitor 1): IDA PMID:21567076; ISO PMID:21773994
- Col4a1 (collagen type IV alpha 1 chain): ISO from ClinVar PMID:25741868
- Adgrv1 (adhesion G protein-coupled receptor V1): ISO from ClinVar PMID:25741868
- Pus7 (pseudouridine synthase 7): ISO from ClinVar PMID:25741868
- Surf1 (SURF1, cytochrome c oxidase assembly factor): ISO from ClinVar PMID:28492532
- Mmp2 (matrix metallopeptidase 2): ISO from CTD PMID:17440987
- Slc35a2 (solute carrier family 35 member A2): ISO from ClinVar PMID:25741868
- Cebpa (CCAAT/enhancer binding protein alpha): ISO PMID:21982926
- Slc20a1 (solute carrier family 20 member 1): ISO from CTD PMID:26773408
- Kcnma1 (potassium calcium-activated channel subfamily M alpha 1): ISO from CTD PMID:21695131
- Galns (galactosamine (N-acetyl)-6-sulfatase): ISO from ClinVar PMID:15235041
- Ddc (dopa decarboxylase): ISO from ClinVar PMID:25001633
- Magel2 (MAGE family member L2): ISO from ClinVar PMID:25473036
- Pex6 (peroxisomal biogenesis factor 6): ISO from ClinVar PMID:15542397
- Cftr (CF transmembrane conductance regulator): ISO from ClinVar PMID:11168024; ISO PMID:20570219
- Pold1 (DNA polymerase delta 1, catalytic subunit): ISO from ClinVar PMID:25741868
- Dnah1 (dynein, axonemal, heavy chain 1): ISO from ClinVar PMID:25741868
- Col1a1 (collagen type I alpha 1 chain): ISO from ClinVar PMID:16199547
- Pura (purine rich element binding protein A): ISO from ClinVar PMID:25741868
- Pycr1 (pyrroline-5-carboxylate reductase 1): ISO from ClinVar PMID:19648921
- Lrp5 (LDL receptor related protein 5): treatment, ISO PMID:26554834
- Eng (endoglin): ISO from ClinVar PMID:17576681
- Ikbkg (inhibitor of nuclear factor kappa B kinase regulatory subunit gamma): ISO from ClinVar PMID:25741868
- Gc (vitamin D binding protein): ISO from CTD PMID:24381012
- Slc12a2 (solute carrier family 12 member 2): ISO from ClinVar PMID:25741868
- Trpm4 (transient receptor potential cation channel, subfamily M, member 4): ISO from ClinVar PMID:21887725
- Igfbp3 (insulin-like growth factor binding protein 3): treatment, ISO PMID:8619365
- Dhcr7 (7-dehydrocholesterol reductase): ISO from CTD PMID:24381012
- Ctc1 (CST telomere replication complex component 1): ISO from CTD PMID:22267198
- Grin1 (glutamate ionotropic receptor NMDA type subunit 1): ISO from ClinVar PMID:25741868
- Esr1 (estrogen receptor 1): ISO from CTD PMID:18505767
- Lrp2 (LDL receptor related protein 2): ISO from CTD PMID:10052453
- Ptpn11 (protein tyrosine phosphatase, non-receptor type 11): ISO from ClinVar PMID:11704759
- Slc4a1 (solute carrier family 4 member 1 (Diego blood group)): ISO from ClinVar PMID:11934690
- Igf1r (insulin-like growth factor 1 receptor): treatment, IEP PMID:21567076
- Slc20a2 (solute carrier family 20 member 2): ISO from ClinVar PMID:16199547
- Ugp2 (UDP-glucose pyrophosphorylase 2): ISO from ClinVar PMID:25741868
- Dlg4 (discs large MAGUK scaffold protein 4): ISO from ClinVar PMID:25741868
- Ypel3 (yippee-like 3): ISO from ClinVar PMID:25741868
- Phospho1 (phosphoethanolamine/phosphocholine phosphatase 1): ISO from CTD PMID:26773408
- Fbn2 (fibrillin 2): ISO from ClinVar PMID:17576681
- Igf1 (insulin-like growth factor 1): ISO from CTD PMID:11014614 | treatment, IEP PMID:21567076; ISO PMID:8619365
- Gnas (GNAS complex locus): ISO PMID:2122458
- Nf1 (neurofibromin 1): ISO from ClinVar PMID:11292340
- Acvrl1 (activin A receptor like type 1): ISO from ClinVar PMID:12700602

Genes annotated directly: ISO from ClinVar (4):
Acan Atp1a3 Otud4 Smarce1

Further genes annotated to more specific terms (188):
Ryr1, U2af1, Nog, Slc34a1, Kif5b, Chpt1, Il6r, Nfatc1, Anxa2, Ace, Idh2, Ercc6, Arx, Irs2, Id4, Ly6al, Fdps, Mgat2, Pdlim4, Srd5a3, Ctnnb1, Wdr72, Pth, Ctsk, Ghsr,
Daam2, Pkm, Fgf23, Lepr, Pigf, Atm, Adcy5, Clec11a, Eno1, Abcb11, Pomc, Fam20c, Neu1, Gnptab, Asxl3, Enpp1, Tnfrsf1b, Psma2, Bax, Gorab, Cyp19a1, Gpc6, Esr2, Mill1, Tln1,
Stx3, Lig4, Foxg1, Rab7b, Myo5b, Sirt1, Irs1, Cct2, Hif1a, Vdr<em2Thka>, Bmp4, Mir152, Atp6v0a4, Mmp14, Runx2, Acp5, Gh1, Prdx3, Ercc1, Gpd2, Calcr, Ptk2b, Dmp1, Ciita, Cyp17a1,
Tgfb1, Scn9a, Tnfsf11, Dspp, Abcc8, Ofd1, Igf2, Ccn6, Cyp3a2, Gnptg, Mcoln1, Ca2, Src, Gatm, Bmp15, Ifngr1, Hfe, Tuba1c, Terc, Rig1, Park7, Mmp9, Ptger4, Irak3, Casr,
Il1a, Abl1, Fbn1, Tnf, Ager, Ifih1, Myo1e, Esrra, Bmp2, Plek, Atp4b, Kif22, Cat, Oxct1, Golm1, Mettl3, Atic, P4hb, Tpm4, Il1b, Bglap, Ltf, Cyp24a1, Ctns, Cyp27b1<em1Thka>,
Sod2, Tnfrsf11b, Sorbs1, Il6, Pcna, Phex, Pkd1, Slc34a3, Pthlh, Psma5, Cap1, Wdr1, Sparc, Pgls, Tuba1b, Fga, Scn2a, Tpi1, Mepe, Nherf1, Tinf2, Stx16, Rsu1, Mgll, Gstp1,
Pth1r, Pnp, Satb2, Cxcr4, Actg1, Wnt1, Mcm9, Chd5, Clcn5, Ar, Ren, Ocrl, Il1rn, Gsr, Bcl2, Gsn, Tnfrsf11a, Slc6a14, Spp1, Kl, Vcl, Slc5a2, Lep, Cdc42, Copb2,
Zdhhc13, Myc, Vdr<em1Thka>, Mapk14, Gapdh, Fgb, Mcm8, Nrip1, Mtnr1a, Gpx1, Ghr, Arvcf, Fah
